Transcription factor: ZNF787 (zinc finger protein 787)
Species: Homo sapiens
Database: ChEA3 tissue library, urinary
Content: genes co-expressed with the factor in samples of this tissue

Co-expressed genes (300):
SCAF1 IRF2BP1 ABHD17A ZNF865 REXO1 MAP3K10 MBD3 ZNF579 DVL1 CTU1 ARHGDIA ZNF282 PAK4 ADAT3 FBXL19 FBRSL1 TIGD5 CAPN15 TBL3 PRR7 CENPB FASTK POLRMT PRR12 SAMD1
DUS3L MAP1S DDX54 CIC CBARP ZNF574 CTDP1 FBRS DOT1L STK11 CSNK1G2 WIZ FRAT1 MEPCE NELFB SBF1 TSC22D4 FOXD1 NACC1 METRN MAP2K7 AXIN1 GMEB2 AJM1 ARHGAP39
TPRN SCRIB PROB1 LRP3 GRIN3B TCF3 SH2B2 STRN4 HMX1 MED26 KLF16 CSK DOHH PIAS4 ZBTB17 CASKIN1 ZC3H4 TMEM240 SMIM45 EGLN2 ZNF598 PRRC2A TMEM201 MAPK8IP2 NRTN
RBM42 NR2F6 RFX1 DHX34 PANK4 ZNF646 ZNF668 OTUD5 PIM3 LONP1 SART1 ABHD8 DRD4 LRRC47 SKI FIZ1 POLD1 PEX6 RAVER1 TESK1 MED25 MEX3D P2RY11 GBX2 MAP2K2
ZNF703 RP11-2C24.5 KMT2B FUZ LRFN1 DUSP8 LMTK1 U2AF2 RBM10 FBXL14 REPIN1 CPLANE2 ATP13A2 GNL1 KIAA2013 CHERP LRFN3 B3GALT6 ZNF777 CBX4 APC2 FOXO3B PELP1 ZNF687 DCAF15
CC2D1A GJC2 PRR18 MNX1 TAF6L ZFPM1 PPP6R1 ZNF316 TNRC18 TRIM28 XRCC3 PKD1P6 HSPBP1 RGS9BP ELL BTBD2 CTB-50L17.10 BTBD6 ZNF775 ZSWIM9 AC129492.1 INTS5 TELO2 NOC2L ZNF219
TUBBP1 GPSM1 INSM1 RP11-424C20.2 SETD1A HES4 CAMSAP3 CACTIN SPINDOC TUT1 NTN3 TLNRD1 ATG4D CERS1 PLEKHM2 CEP170B FXR2 KRT18P17 BICRA FEM1AP2 INTS1 DYRK1B TMUB1 KIF26A EVI5L
FZD9 CBX8 TBPL2 FKBP4P6 FZD8 SLC25A1P3 FKBP8 GSC2 EIF4A1P7 ZNF628 UBE2J2 CHCHD2P6 FZR1 PKN1 POLRMTP1 FSCN1P1 EEF1A1P2 SETD1B ADIPOR1P2 DHX37 PKNOX2 AGAP3 ZNF784 AC003006.7 FEV
NXT1P1 SIRT6 ESRRAP1 XAB2 GJD2 E2F1 NBPF17P UTF1 OGFR PIK3R2 BRAT1 ZNF296 HCFC1 ZC3H3 FAM90A5 FOXB1 AC009299.5 FAM171A2 MYPOP RBM20 ACTBP8 AC037459.4 ISL2 DNAAF5 GBP1P1
EPHA8 CTB-33G10.1 ZDHHC8 AC002069.5 KHSRP ARMC5 GIT1 SBNO2 TCAF1P1 MAZ ATP1A3 WRNIP1 NPM1P14 WDR18 MED16 RPL4P5 SSBP4 PITPNM1 USF2 ASPNAT RPL7AP73 PPP4C PBX2P1 LEMD2 CEP57L1P1
TAB1 AP3D1 RP11-710M11.1 ABCD1 AC127383.1 BICC1 GUCA1B MLLT1 FAM90A14 SPATA2L ZNF524 YY1 NAT14 DPF1 AP000354.2 SGTA ADRA2C LLGL1 RP11-627K11.1 BAG6 SYMPK BAP1 UPF1 PEX14 RP11-578F21.10
MAF1 DAXX CBX6 NKX2-4 MEGF8 RNPS1P1 GATAD2A HSPA8P8 VPS37C CTD-2033A16.2 HMGB2P1 KSR1P1 HMGB1P48 SUPT5H FAM53B ATG2A BCORL1 CDC34 TBKBP1 CLUH AC006538.4 CTD-2571E19.3 ATXN7L3 PPP1R3F INO80B
